Relations of Homo sapiens HTR5A in curated interaction databases, through Pathway Commons

HTR5A interacts with BUD31 (IntAct/BioGRID) [PMID 28298427].